microRNA set: mitochondrion-derived vesicle (GO:0099073)
Species: Homo sapiens
Database: miEAA, GO Annotations indirect mature

microRNAs (69):
- hsa-miR-590-3p
- hsa-miR-106b-5p
- hsa-miR-20a-5p
- hsa-miR-7158-3p
- hsa-miR-26b-5p
- hsa-miR-4658
- hsa-miR-17-5p
- hsa-miR-574-5p
- hsa-miR-499b-3p
- hsa-miR-203b-3p
- hsa-miR-4668-5p
- hsa-miR-588
- hsa-miR-5680
- hsa-miR-548s
- hsa-miR-19b-3p
- hsa-miR-6763-5p
- hsa-miR-302f
- hsa-miR-5589-5p
- hsa-miR-15b-5p
- hsa-miR-24-3p
- hsa-miR-939-5p
- hsa-miR-20b-5p
- hsa-miR-93-5p
- hsa-miR-342-3p
- hsa-miR-6893-5p
- hsa-miR-499a-3p
- hsa-miR-3659
- hsa-miR-335-5p
- hsa-miR-1303
- hsa-miR-4701-5p
- hsa-miR-19a-3p
- hsa-miR-219b-3p
- hsa-miR-3175
- hsa-miR-3153
- hsa-miR-8089
- hsa-miR-1343-5p
- hsa-miR-3187-3p
- hsa-miR-6790-5p
- hsa-miR-3689d
- hsa-miR-6739-5p
- hsa-miR-4667-5p
- hsa-miR-4722-5p
- hsa-miR-493-3p
- hsa-miR-25-5p
- hsa-miR-25-3p
- hsa-miR-3150a-3p
- hsa-miR-181a-5p
- hsa-miR-658
- hsa-miR-6733-5p
- hsa-miR-940
- hsa-miR-4731-5p
- hsa-miR-3140-5p
- hsa-miR-1827
- hsa-miR-27a-3p
- hsa-miR-6825-5p
- hsa-miR-4649-3p
- hsa-miR-6851-5p
- hsa-miR-193b-5p
- hsa-miR-4768-3p
- hsa-miR-4700-5p
- hsa-miR-519d-3p
- hsa-miR-615-3p
- hsa-miR-6808-5p
- hsa-miR-4435
- hsa-miR-4669
- hsa-miR-21-5p
- hsa-miR-1203
- hsa-miR-4755-3p
- hsa-miR-483-5p
